phosphoribosylamine-glycine ligase activity
Nakaseomyces glabratus CBS 138, Gene Ontology annotations

Catalysis of the reaction: 5-phospho-D-ribosylamine + ATP + glycine = N(1)-(5-phospho-D-ribosyl)glycinamide + ADP + 2 H+ + phosphate.

Identifier: GO:0004637
Parent terms: is a ligase activity, forming carbon-nitrogen bonds
Aspect: molecular function
Evidence codes: IEA electronic annotation

Genes annotated directly (1):
- CAGL0H07887g: enables, IEA
